VEZF1
Homo sapiens, miEAA, NPInter mature

microRNAs (48):
hsa-miR-103b hsa-miR-126-3p hsa-miR-1261 hsa-miR-1278 hsa-miR-138-2-3p hsa-miR-155-3p hsa-miR-191-3p hsa-miR-198 hsa-miR-199a-3p hsa-miR-199b-3p hsa-miR-21-3p hsa-miR-2113 hsa-miR-221-3p hsa-miR-222-3p hsa-miR-300 hsa-miR-3129-5p hsa-miR-3163 hsa-miR-3166 hsa-miR-3174 hsa-miR-320a-3p hsa-miR-320b hsa-miR-320c hsa-miR-320d hsa-miR-340-3p hsa-miR-374a-3p
hsa-miR-374b-3p hsa-miR-376a-3p hsa-miR-376b-3p hsa-miR-381-3p hsa-miR-425-3p hsa-miR-4318 hsa-miR-4330 hsa-miR-452-3p hsa-miR-495-3p hsa-miR-507 hsa-miR-520d-3p hsa-miR-524-3p hsa-miR-548k hsa-miR-548l hsa-miR-548t-5p hsa-miR-557 hsa-miR-568 hsa-miR-590-3p hsa-miR-670-3p hsa-miR-7-1-3p hsa-miR-7-2-3p hsa-miR-890 hsa-miR-944
